# organism behavior variant

Organism: Caenorhabditis elegans
Source: WormBase phenotype annotations
Further genes annotated only to more specific terms: 3268

Variations in the specific actions or reactions of an organism in response to external or internal stimuli compared to that observed in control organisms.

Genes whose perturbation gives this phenotype (5):
- dop-1 (Dopamine receptor 1): (allele) WBPaper00041959
- clk-1 (NADPH-dependent 3-demethoxyubiquinone 3-hydroxylase, mitochondrial): (allele) WB:WBVar00144863
- acr-5 (Acetylcholine receptor subunit alpha-type acr-5): (allele) WBPaper00041959
- dop-2 (Dopamine receptor 2): (allele) WBPaper00041959
- acr-15 (Acetylcholine receptor subunit alpha-type acr-15): (allele) WBPaper00041959

Identifier: WBPhenotype:0000525
Parent terms: is a behavior phenotype
Child terms with annotated genes: body posture variant (349); rhythm slow (1); mechanosensation variant (178); organism region behavior variant (44); habituation variant (18); egg laying variant (829); copulation variant (228); defecation variant (178); feeding behavior variant (654); foraging behavior variant (505); ovulation variant (29); sexually dimorphic behavior variant (230); developmental behavior variant (20); chemosensory behavior variant (261); movement variant (2057); social behavior variant (22); quiescence variant (53); rhythmic behavior variant (7); light response variant (97); thermosensory behavior variant (45)
